Relations of Homo sapiens SULT1A3 in curated interaction databases, through Pathway Commons

SULT1A3 interacts with APP (BioGRID) [PMID 21832049]; ESR2 (BioGRID) [PMID 29509190]; HNF4A (BIND) [PMID 14988562]; KHDRBS2 (IntAct/BioGRID) [PMID 25416956]; MPPED2 (IntAct/BioGRID) [PMID 28514442, 33961781]; NIF3L1 (IntAct/BioGRID) [PMID 25416956]; OTUD6B (BioGRID) [PMID 33961781]; PSMB2 (BioGRID) [PMID 22939629]; PSMB4 (BioGRID) [PMID 22939629]; REM1 (BioGRID) [PMID 22939629]; SHMT1 (IntAct/BioGRID) [PMID 25416956]; SMN1 (IntAct/BioGRID) [PMID 21900206]; SMN2 (IntAct/BioGRID) [PMID 21900206]; SULT1A1 (IntAct/BioGRID) [PMID 26186194, 28514442, 33961781]; SULT1A2 (IntAct/BioGRID) [PMID 26186194, 28514442, 33961781]; SULT1C2 (IntAct/BioGRID) [PMID 28514442, 33961781]; SULT1C3 (BioGRID) [PMID 33961781]; SULT2B1 (BioGRID) [PMID 33961781]; SULT4A1 (IntAct/BioGRID) [PMID 28514442, 33961781]; TK1 (IntAct/BioGRID) [PMID 21900206]; TTC1 (IntAct/BioGRID) [PMID 28514442, 33961781]; ULK4 (BioGRID) [PMID 22939629]; ZRANB1 (BioGRID) [PMID 35944360].